Chromomycosis
Homo sapiens, Enrichr library Rare Diseases AutoRIF Gene Lists

Set type: genes associated with a disease
Resource: https://amp.pharm.mssm.edu/geneshot/

Genes (76):
- CD1A (CD1a molecule)
- HP (haptoglobin)
- MIP (major intrinsic protein of lens fiber)
- IL17C (interleukin 17C)
- ICMT (isoprenylcysteine carboxyl methyltransferase)
- HIRA (histone cell cycle regulator)
- IL18 (interleukin 18)
- CCR1 (C-C motif chemokine receptor 1)
- HLA-C (major histocompatibility complex, class I, C)
- AGA (aspartylglucosaminidase)
- NLRP3 (NLR family pyrin domain containing 3)
- CLEC4D (C-type lectin domain family 4 member D)
- CD209 (CD209 molecule)
- CA2 (carbonic anhydrase 2)
- CARD9 (caspase recruitment domain family member 9)
- CLEC4C (C-type lectin domain family 4 member C)
- CD86 (CD86 molecule)
- CTLA4 (cytotoxic T-lymphocyte associated protein 4)
- FOXP3 (forkhead box P3)
- IL3RA (interleukin 3 receptor subunit alpha)
- ITCH (itchy E3 ubiquitin protein ligase)
- HBD (hemoglobin subunit delta)
- CHAD (chondroadherin)
- SELL (selectin L)
- KY (kyphoscoliosis peptidase)
- IL4 (interleukin 4)
- RAN (RAN, member RAS oncogene family)
- LEPR (leptin receptor)
- IFNG (interferon gamma)
- LAT (linker for activation of T cells)
- MICA (MHC class I polypeptide-related sequence A)
- CDC42 (cell division cycle 42)
- FES (FES proto-oncogene, tyrosine kinase)
- CCL4 (C-C motif chemokine ligand 4)
- CD4 (CD4 molecule)
- CBS (cystathionine beta-synthase)
- HLA-B (major histocompatibility complex, class I, B)
- IL10 (interleukin 10)
- CD68 (CD68 molecule)
- C9 (complement C9)
- SLA2 (Src like adaptor 2)
- HOMEZ (homeobox and leucine zipper encoding)
- ABO (ABO, alpha 1-3-N-acetylgalactosaminyltransferase and alpha 1-3-galactosyltransferase)
- C3 (complement C3)
- CCL3 (C-C motif chemokine ligand 3)
- CD207 (CD207 molecule)
- SRI (sorcin)
- IL12A (interleukin 12A)
- SYK (spleen associated tyrosine kinase)
- MAL (mal, T cell differentiation protein (MAL blood group))
- NODAL (nodal growth differentiation factor)
- CASP8 (caspase 8)
- LGALS3 (galectin 3)
- POR (cytochrome p450 oxidoreductase)
- IL17A (interleukin 17A)
- MARS1 (methionyl-tRNA synthetase 1)
- MDM2 (MDM2 proto-oncogene)
- POMC (proopiomelanocortin)
- CXCR3 (C-X-C motif chemokine receptor 3)
- ARC (activity regulated cytoskeleton associated protein)
- KIT (KIT proto-oncogene, receptor tyrosine kinase)
- CD40 (CD40 molecule)
- C5 (complement C5)
- CASP1 (caspase 1)
- F2 (coagulation factor II, thrombin)
- IRF1 (interferon regulatory factor 1)
- CLEC7A (C-type lectin domain containing 7A)
- VIP (vasoactive intestinal peptide)
- PALM (paralemmin)
- CCS (copper chaperone for superoxide dismutase)
- HLA-A (major histocompatibility complex, class I, A)
- CD80 (CD80 molecule)
- TNF (tumor necrosis factor)
- HEYL (hes related family bHLH transcription factor with YRPW motif like)
- BID (BH3 interacting domain death agonist)
- CD34 (CD34 molecule)
